GO term: protein stabilization
Species: Saccharomyces cerevisiae S288C
Database: Gene Ontology annotations
Description: Any process involved in maintaining the structure and integrity of a protein and preventing it from degradation or aggregation.
Identifier: GO:0050821
Synonyms: positive regulation of protein stability; protein stabilisation
Parent terms: is a regulation of protein stability
Aspect: biological process
Evidence codes: IBA biological aspect of ancestor; IDA direct assay; IEA electronic annotation; IGI genetic interaction; IMP mutant phenotype; IPI physical interaction; NAS non-traceable author statement

Genes annotated directly (33):
- TAH1 (Tah1p): involved in, NAS PMID:20801936
- ASA1 (Asa1p): involved in, IDA (part of positive regulation of mitotic DNA damage checkpoint) PMID:28827813
- CDC37 (Hsp90 co-chaperone CDC37): involved in, IMP PMID:17242065; IBA
- PUF6 (Puf6p): involved in, IMP PMID:31779129
- PHB2 (prohibitin subunit PHB2): involved in, NAS PMID:12237468
- SSC1 (Hsp70 family ATPase SSC1): involved in, NAS PMID:21068384
- CBP3 (Cbp3p): involved in, IDA PMID:21670217
- HSP82 (Hsp90 family chaperone HSP82): involved in, IBA
- PIH1 (Pih1p): involved in, NAS PMID:20801936
- SOD1 (superoxide dismutase SOD1): involved in, IMP PMID:23332757; IPI with YCK1 PMID:23332757
- MRC1 (chromatin-modulating protein MRC1): acts upstream of or within, IDA (has input POL2) PMID:18851837; IMP (has input POL2) PMID:18851837
- TSA1 (thioredoxin peroxidase TSA1): involved in, IMP (happens during cellular response to heat; happens during cellular response to hydrogen peroxide) PMID:15163410; IEA
- COA3 (Coa3p): involved in, NAS PMID:21068384
- HSC82 (Hsp90 family chaperone HSC82): involved in, IBA
- HSP60 (chaperone ATPase HSP60): involved in, IMP PMID:1359644
- PCI8 (Pci8p): involved in, IBA
- TTI2 (Tti2p): involved in, NAS PMID:28827813
- PEX19 (Pex19p): involved in, IPI with PEX17 PMID:16679311
- RVB2 (RuvB family ATP-dependent DNA helicase reptin): involved in, NAS PMID:20801936
- COX14 (Cox14p): involved in, NAS PMID:21068384
- CBP6 (Cbp6p): involved in, IDA PMID:21670217
- HSP78 (chaperone ATPase HSP78): involved in, IMP PMID:16460754; IGI with SSC1 PMID:7628444
- ICP55 (aminopeptidase): involved in, IMP PMID:19837041
- PHB1 (prohibitin subunit PHB1): involved in, NAS PMID:12237468
- TSA2 (thioredoxin peroxidase TSA2): involved in, IDA (happens during cellular response to heat) PMID:15163410; IEA
- ZIM17 (Zim17p): involved in, IMP PMID:16460754
- TTI1 (Tti1p): involved in, NAS PMID:28827813
- ARG82 (inositol polyphosphate multikinase): involved in, IMP PMID:10632874; IMP PMID:12828642
- TEL2 (Tel2p): involved in, NAS PMID:28827813
- REP2: involved in, IMP (has input SGD:S000029675) PMID:23555963
- MSS51 (Mss51p): involved in, NAS PMID:21068384
- OCT1 (metalloendopeptidase): involved in, IMP PMID:21525245
- RVB1 (RuvB family ATP-dependent DNA helicase pontin): involved in, NAS PMID:20801936

Shown not to apply (3):
- DOT5 (thioredoxin peroxidase DOT5): involved in, IDA PMID:15163410
- AHP1 (thioredoxin peroxidase AHP1): involved in, IDA PMID:15163410
- PRX1 (thioredoxin peroxidase PRX1): involved in, IDA PMID:15163410

Complexes and other annotated entities (5):
- CBP3-CBP6 complex: involved in, IDA PMID:21670217
- COX1 pre-assembly complex: involved in, NAS PMID:21068384
- Prohibitin complex: involved in, NAS PMID:12237468
- R2TP co-chaperone complex: involved in, NAS PMID:20801936
- TEL2-TTI1-TTI2 complex: involved in, NAS PMID:28827813
